Plasma Cell Peripheral Blood Human
Homo sapiens, Enrichr library CellMarker 2024

Set type: marker genes of a cell type
Resource: http://bio-bigdata.hrbmu.edu.cn/CellMarker/

Genes (12):
CD27, CD38, CD79A, ICAM1, IRF4, JCHAIN, KIT, LY9, MZB1, SDC1, SLAMF7, XBP1
